# CD8-positive, alpha-beta intraepithelial T cell differentiation

Organism: Rattus norvegicus
Source: Gene Ontology annotations
Aspect: biological process
Evidence codes: ISO sequence orthology

The process in which a precursor cell type acquires the specialized features of a CD8-positive, alpha-beta intraepithelial T cell. Intraepithelial T cells are found among epithelial cells in mucosal areas and have distinct phenotypes and developmental pathways.

Genes annotated directly (1):
- Gpr18 (G protein-coupled receptor 18): acts upstream of or within, ISO

Identifier: GO:0002300
Synonyms: CD8-positive, alpha-beta intraepithelial T lymphocyte differentiation; CD8-positive, alpha-beta intraepithelial T-cell differentiation; CD8-positive, alpha-beta intraepithelial T-lymphocyte differentiation
Parent terms: is a alpha-beta intraepithelial T cell differentiation; is a CD8-positive, alpha-beta T cell differentiation
